# abnormal macrophage cytokine production

Organism: Mus musculus (genes given as human orthologs)
Source: Harmonizome dataset MPO Gene-Phenotype Associations
Set type: phenotype
Association: gene-phenotype associations from phenotyping studies of knockout mice
Measurement: association by various assays depending on phenotype

any anomaly in the appearance of macrophage-derived cytokine(s) due to biosynthesis or secretion following a cellular stimulus, resulting in a change to its intracellular or extracellular levels (Mammalian Phenotype Ontology, MP_0011072)

Genes (11):
- ATG16L1 (autophagy related 16 like 1)
- CCR6 (C-C motif chemokine receptor 6)
- CLEC4F (C-type lectin domain family 4 member F)
- FOS (Fos proto-oncogene, AP-1 transcription factor subunit)
- MCAM (melanoma cell adhesion molecule)
- NFIL3 (nuclear factor, interleukin 3 regulated)
- PELI3 (pellino E3 ubiquitin protein ligase family member 3)
- RC3H2 (ring finger and CCCH-type domains 2)
- TICAM1 (TIR domain containing adaptor molecule 1)
- TLR2 (toll like receptor 2)
- TNF (tumor necrosis factor)

Link: http://www.informatics.jax.org/searches/Phat.cgi?id=MP:0011072
